Organism: Homo sapiens
Source: Enrichr library GTEx Tissues V8 2023
Set type: genes expressed above or below average in a tissue or tissue sample
Resource: https://gtexportal.org/home/

Up-regulated or higher (73):
AADACL4, ADAM33, ADAMTSL5, ALOX12, AR, BARX2, BDKRB2, CLMB, CNFN, CPA6, CRABP2, DIO3, DSC2, EDN2, EDN3, EPHA1, ERVV-1, ESR1, EVPLL, EVX1, FABP5, FBLN1, GJB2, GJB6, GOLGA6L9,
HCG22, HOXA13, HOXD10, HOXD11, HOXD12, HOXD13, HOXD9, IGDCC4, ISL1, ISL2, IVL, KRT6A, LCE3A, LCE3D, LCE3E, LPAR6, MASP1, MATN2, MPZL2, NUAK2, NXNL2, OSR2, PI16, PRSS12, RAET1E,
RHCG, RNF223, RSPO1, SACK1A, SALL3, SERPINB12, SERPINB13, SERPINB3, SERPINB4, SFRP1, SOX7, SPINK5, SPINK7, SPRR1A, SPRR1B, SULT1E1, TBX6, THSD4, TMPRSS11A, TMPRSS11D, TMPRSS11E, TPRG1, UPK1A

Gene list: Vagina Female 50-59
